motor neuron axon guidance
Xenopus laevis, Gene Ontology annotations

The process in which the migration of an axon growth cone of a motor neuron is directed to a specific target site in response to a combination of attractive and repulsive cues.

Identifier: GO:0008045
Synonyms: motoneuron axon guidance; motor axon guidance; motor axon pathfinding
Parent terms: is a axon guidance
Child terms with annotated genes: branchiomotor neuron axon guidance (3)
Aspect: biological process
Evidence codes: ISS sequence or structural similarity

Genes annotated directly (1):
- lhx1.L (LIM homeobox 1 L homeolog): acts upstream of or within, ISS

Further genes annotated to more specific terms (3):
- plxna4.L (plexin A4 L homeolog)
- plxna3.L (plexin A3 L homeolog)
- plxna4.S (plexin A4 S homeolog)
